positive regulation of axonogenesis
Homo sapiens, Harmonizome dataset GO Biological Process Annotations 2015

Any process that activates or increases the frequency, rate or extent of axonogenesis. (Gene Ontology, GO_0050772)

Link: http://amigo.geneontology.org/amigo/term/GO:0050772
Set type: biological process

Genes (55):
- AMIGO1 (adhesion molecule with Ig like domain 1)
- ANAPC2 (anaphase promoting complex subunit 2)
- APOE (apolipoprotein E)
- ARHGDIA (Rho GDP dissociation inhibitor alpha)
- BMPR2 (bone morphogenetic protein receptor type 2)
- CDH4 (cadherin 4)
- CDKL5 (cyclin dependent kinase like 5)
- CXCL12 (C-X-C motif chemokine ligand 12)
- DIXDC1 (DIX domain containing 1)
- DSCAM (DS cell adhesion molecule)
- FN1 (fibronectin 1)
- GOLGA4 (golgin A4)
- GSK3B (glycogen synthase kinase 3 beta)
- ILK (integrin linked kinase)
- ISLR2 (immunoglobulin superfamily containing leucine rich repeat 2)
- IST1 (IST1 factor associated with ESCRT-III)
- LIMK1 (LIM domain kinase 1)
- LPAR3 (lysophosphatidic acid receptor 3)
- MACF1 (microtubule actin crosslinking factor 1)
- MAP1B (microtubule associated protein 1B)
- MAPT (microtubule associated protein tau)
- MEGF8 (multiple EGF like domains 8)
- METRN (meteorin, glial cell differentiation regulator)
- NDEL1 (nudE neurodevelopment protein 1 like 1)
- NEFL (neurofilament light chain)
- NGF (nerve growth factor)
- NGFR (nerve growth factor receptor)
- NRP1 (neuropilin 1)
- NTN1 (netrin 1)
- NTRK2 (neurotrophic receptor tyrosine kinase 2)
- NTRK3 (neurotrophic receptor tyrosine kinase 3)
- PAFAH1B1 (platelet activating factor acetylhydrolase 1b regulatory subunit 1)
- PLXNB1 (plexin B1)
- PLXNB2 (plexin B2)
- RAB11A (RAB11A, member RAS oncogene family)
- RHOA (ras homolog family member A)
- RND2 (Rho family GTPase 2)
- ROBO1 (roundabout guidance receptor 1)
- ROBO2 (roundabout guidance receptor 2)
- SEMA4D (semaphorin 4D)
- SEMA5A (semaphorin 5A)
- SEMA7A (semaphorin 7A (JohnMiltonHagen blood group))
- SHOX2 (SHOX homeobox 2)
- SKIL (SKI like proto-oncogene)
- SLIT2 (slit guidance ligand 2)
- SRF (serum response factor)
- STK11 (serine/threonine kinase 11)
- STK25 (serine/threonine kinase 25)
- TIAM1 (TIAM Rac1 associated GEF 1)
- TNFRSF12A (TNF receptor superfamily member 12A)
- TRPV2 (transient receptor potential cation channel subfamily V member 2)
- TWF2 (twinfilin actin binding protein 2)
- VEGFA (vascular endothelial growth factor A)
- WNT3 (Wnt family member 3)
- WNT3A (Wnt family member 3A)
